# T cell chemotaxis

Organism: Danio rerio
Source: Gene Ontology annotations
Aspect: biological process
Evidence codes: ISS sequence or structural similarity

The directed movement of a T cell in response to an external stimulus. A T cell is a type of lymphocyte whose defining characteristic is the expression of a T cell receptor complex.

Genes annotated directly (1):
- gpr183a (G protein-coupled receptor 183a): involved in, ISS

Identifier: GO:0010818
Synonyms: T-cell chemotaxis
Parent terms: is a lymphocyte chemotaxis; is a T cell migration
